Cab39l
Mus musculus, miEAA, NPInter mature

microRNAs (9):
- mmu-miR-141-3p
- mmu-miR-1903
- mmu-miR-1929-5p
- mmu-miR-1933-3p
- mmu-miR-22-3p
- mmu-miR-295-3p
- mmu-miR-33-3p
- mmu-miR-380-3p
- mmu-miR-672-5p
